Paroxysmal atrial fibrillation
Homo sapiens, DisGeNET, all sources

UMLS: C0235480
Class: Disease or Syndrome

Score 0.3 or more (156):
TBX5, SCN5A, KCNA5, KCNJ5, KCNH2, ZFHX3, GJA5, NPPB, PITX2, VWF, ASAH1, OPN1SW, CALU, CAMK2D, CASQ2, CAV1, CAV2, CDK6, CDKN1A, CFL2, CGA, NKX2-5, CYP2C19, DGKB, ACE,
DES, EDN1, EPHA3, ERBB4, ESR2, FGF5, GATA4, NR3C1, GTF2I, GYPC, HSF2, HSPG2, HTR4, IGF1R, KCND3, KCNN2, KCNN3, KIF3C, SMAD7, MAPT, MYH6, MYH7, MYO1C, NACA, NOS3,
PAK2, PKP2, PLN, PRRX1, PPP2R3A, PSMB7, PTK2, RPL3L, RPS2, ATXN1, SCN10A, SELE, SGCA, SLIT3, SORL1, SOX5, SOX15, THRB, TTN, WIPF1, WNT3, WNT8A, XPO1, LHX3, SSPN,
DPF3, CUL4A, PPFIA4, TNFSF12, HERC1, HIP1R, NEURL1, CYTH1, HAND2, AKAP6, MYOT, GOSR2, CREB5, SH3PXD2A, USP34, ARNT2, WDR1, USP3, KCNE2, HCN4, UST, UBE4B, COG5, NEBL, SNRNP27,
PHLDA1, SCMH1, XPO7, CAND2, FRMD4B, CEP68, SYNE2, SUN1, SIRT1, SPATS2L, LRIG1, SLC27A6, MEX3C, TUBA8, CASZ1, MBD5, GOPC, FBRSL1, ZNF462, MYOZ1, GNB4, IRF2BPL, NUCKS1, REEP1, ARMH3,
ARHGAP10, SYNPO2L, LRMDA, MYPN, MYO18B, AGBL4, AOPEP, NAV2, PHLDB2, MYOCD, FBXO32, ZPBP2, MIR1-1HG, LINC00477, BEST3, GCOM1, SLC9B1, XXYLT1, DNAH10, REEP3, KDM1B, SLC35F1, RBM20, C1orf185, LINC01142,
LRRC10, TEX41, MIR30B, LINC01426, TTN-AS1, MIR6500

Score 0.1 to 0.3 (7):
KCNJ2, SCN1B, SCN2B, CSRP3, ABCC9, PRKAG2, PKD1L1

Score below 0.1, mostly text-mined (63):
IL6, REN, RYR2, SNCA, TGFB1, ADGRE4P, ADH1B, AGT, AGTR1, CALCR, CAV3, CDKN2A, CRP, DBH, DLD, EDNRB, ELK3, EPHB1, FKBP5, FXN, KAT2A, NRG1, HRC, ITGB2, KCND2,
LAD1, MAP6, MCL1, MFAP4, MMP9, TNFRSF11B, PLAU, PPARG, RARRES2, CXCL12, SELP, SLC6A2, SULT1E1, TAT, TBX3, THBD, TIMP1, TIMP4, TNNI1, VCAM1, ZNF143, KAT2B, ADIPOQ, PCLAF, CHAF1A,
TCFL5, IL37, APOM, ACE2, NLRP3, RGMB, ENHO, MIR106B, MIR150, MIR25, MIR146B, FAS-AS1, H3P10
